adenylate cyclase-modulating G protein-coupled receptor signaling pathway
Sus scrofa, Gene Ontology annotations

A G protein-coupled receptor signaling pathway in which the signal is transmitted via the activation or inhibition of adenylyl cyclase activity and a subsequent change in the intracellular concentration of cyclic AMP (cAMP).

Identifier: GO:0007188
Synonyms: adenylate cyclase-modulating GPCR signaling pathway; G protein signaling, coupled to cAMP nucleotide second messenger; G protein signaling, coupled to cyclic AMP nucleotide second messenger; G protein signalling, coupled to cAMP nucleotide second messenger; G protein signalling, coupled to cyclic AMP nucleotide second messenger; G-protein signaling, coupled to cAMP nucleotide second messenger
Parent terms: is a G protein-coupled receptor signaling pathway
Child terms with annotated genes: adenylate cyclase-activating G protein-coupled receptor signaling pathway (130); adenylate cyclase-inhibiting G protein-coupled receptor signaling pathway (62)
Aspect: biological process
Evidence codes: IBA biological aspect of ancestor; IEA electronic annotation; ISS sequence or structural similarity

Genes annotated directly (2):
- PTH1R (parathyroid hormone 1 receptor): involved in, ISS
- ADCYAP1 (adenylate cyclase activating polypeptide 1): involved in, ISS

Genes annotated directly: involved in, IBA (14):
- ADCYAP1R1 (ADCYAP receptor type I)
- DRD1 (dopamine receptor D1)
- DRD4 (dopamine receptor D4)
- GCG (glucagon)
- GIPR (gastric inhibitory polypeptide receptor)
- GLP2R (glucagon like peptide 2 receptor)
- GNA11 (G protein subunit alpha 11)
- GNA12 (G protein subunit alpha 12)
- GNA15 (G protein subunit alpha 15)
- HTR6 (5-hydroxytryptamine receptor 6)
- PTH2R (parathyroid hormone 2 receptor)
- SCTR (secretin receptor)
- VIPR1 (vasoactive intestinal peptide receptor 1)
- VIPR2 (vasoactive intestinal peptide receptor 2)

Genes annotated directly: involved in, IEA (14):
- A0A5G2QS38
- ADGRG6 (adhesion G protein-coupled receptor G6)
- CNR1 (cannabinoid receptor 1)
- DRD3 (dopamine receptor D3)
- GNA13 (G protein subunit alpha 13)
- GNAI1 (G protein subunit alpha i1)
- GNAI2 (G protein subunit alpha i2)
- GNAI3 (G protein subunit alpha i3)
- GNAO1 (G protein subunit alpha o1)
- GPR171 (G protein-coupled receptor 171)
- GPR88 (G protein-coupled receptor 88)
- PTGER4 (prostaglandin E receptor 4)
- PTGIR (prostaglandin I2 receptor)
- RAPGEF2 (Rap guanine nucleotide exchange factor 2)

Genes annotated directly: involved in, IEA; IBA (4):
- GNAT1 (G protein subunit alpha transducin 1)
- GNAT2 (G protein subunit alpha transducin 2)
- GNAT3 (G protein subunit alpha transducin 3)
- GNAZ (G protein subunit alpha z)

Further genes annotated to more specific terms (166):
A0A287ANG8, A0A8W4FPG6, ABCA1, ADCY1, ADCY3, ADCY4, ADCY5, ADCY6, ADCY7, ADCY8, ADCY9, ADGRF1, ADGRF3, ADGRF4, ADGRG2, ADGRG3, ADGRG5, ADM, ADM2, ADM5, ADORA2A, ADORA2B, ADRA1A, ADRA1B, ADRA1D,
ADRA2A, ADRA2C, ADRB1, ADRB2, ADRB3, AKAP12, AKAP5, APLNR, AVPR2, C3AR1, C5AR1, CALCA, CALCR, CALCRL, CASR, CHRM1, CHRM2, CHRM3, CHRM4, CHRM5, CNR2, CORT, CRHR1, CRSP-2, CRSP3,
CXCL11, CXCR4, DGKQ, DRD2, DRD5, F1S983, FBN1, FSHR, GABBR1, GABBR2, GAL, GHRHR, GIP, GLP1R, GNAL, GNAQ, GNAS, GPBAR1, GPER1, GPHA2, GPHB5, GPR101, GPR119, GPR12, GPR146,
GPR157, GPR161, GPR176, GPR26, GPR3, GPR35, GPR37, GPR37L1, GPR4, GPR6, GPR61, GPR62, GPR65, GPR68, GRIK3, GRM1, GRM2, GRM3, GRM4, GRM5, GRM6, GRM7, GRM8, HRH3, HRH4,
HTR1A, HTR1B, HTR1D, HTR1E, HTR1F, HTR4, HTR7, INSL3, LGR6, LHCGR, LOC100520680, LOC106504268, LOC110255904, LOC396563, LPAR1, LPAR2, MC1R, MC2R, MC3R, MC4R, MC5R, MCHR1, MTNR1A, NMUR2, NPY1R,
NPY2R, OPRK1, OPRL1, OPRM1, OR51E2, OR6A2, OXTR, P2RY12, PALM, PRKACA, PRKACB, PRKAR1A, PRKAR1B, PRKAR2A, PRKAR2B, PSAP, PSAPL1, PTGER1, PTGER2, PTH, RAMP1, RAMP2, RAMP3, RAP1A, RXFP1,
RXFP2, S1PR1, S1PR2, S1PR3, S1PR4, S1PR5, SCT, SMO, TAAR9, TACR1, TBXA2R, TMEM116, TRH, TSHR, UCN2, VIP
